# 3-hydroxyacyl-coa dehydrogenase activity

Organism: Homo sapiens
Source: Harmonizome dataset GO Molecular Function Annotations
Set type: molecular function
Association: gene-molecular function associations from curated gene annotations
Measurement: association by literature curation

Catalysis of the reaction: (S)-3-hydroxyacyl-CoA + NAD+ = 3-oxoacyl-CoA + NADH + H(+). (Gene Ontology, GO_0003857)

Genes (8):
- HSD17B10 (hydroxysteroid 17-beta dehydrogenase 10)
- HADH (hydroxyacyl-CoA dehydrogenase)
- HADHA (hydroxyacyl-CoA dehydrogenase trifunctional multienzyme complex subunit alpha)
- CRYL1 (crystallin lambda 1)
- HADHB (hydroxyacyl-CoA dehydrogenase trifunctional multienzyme complex subunit beta)
- HSD17B8 (hydroxysteroid 17-beta dehydrogenase 8)
- EHHADH (enoyl-CoA hydratase and 3-hydroxyacyl CoA dehydrogenase)
- HSD17B4 (hydroxysteroid 17-beta dehydrogenase 4)

Link: http://amigo.geneontology.org/amigo/term/GO:0003857
